# PMC5728719-elife-28415-fig4-data1.xlsx-DEG Info HH11 Cluster2 Up txt-Name

Organism: Homo sapiens
Source: Enrichr library Rummagene signatures
Set type: gene sets mined from supplementary tables of open-access papers
Resource: https://rummagene.com/

Labelled up (113):
KRT222, HBG1, TBX6, RBPJL, CD44, SCRG1, ELFN2, LAMC2, ANKK1, CD83, XAF1, RGS22, RFX8, TFAP2B, WDR72, CXCR4, RHOBTB3, NR4A2, ABTB2, TRHR, ODAD2, GALNT15, EDNRB, AXDND1, CAV3,
NIM1K, SPAM1, GBE1, OTOF, FMN2, PKD1, HIVEP2, NOG, CNP, SMPD3, MUC5AC, SLC5A12, PAX3, ANGPTL4, GPR68, GFRA3, CSMD1, MGAT3, PHYHIPL, RGR, SLC4A5, MC1R, TXK, TRPM2, BICDL1,
RBP4, DACT2, DHX58, TNFAIP3, AANAT, GNAT2, PAQR7, NPHS2, CDH7, RNF222, AQP12B, FHL2, RPRML, TMEM156, CELF4, GCG, ARHGAP45, EGF, MRAP2, GJB1, MAP3K5, NINJ2, OTOGL, ATP8A2, GABRA6,
TSPAN10, SOX8, CCDC141, JAKMIP3, SYCP1, CAPN3, SOX10, NFATC2, AMZ1, ACAN, SPP2, NETO1, AQP12A, GPR151, PRSS56, LRFN2, TDRD5, CHRNA9, ANKRD29, ADGRG3, CLVS1, BCL2L14, FFAR4, ADAM11, PLXNA4,
LAPTM5, TMC3, TRPV4, TRIM67, MIEF1, LTK, FAM13C, HBG2, TEC, PSTPIP2, HBE1, HAPLN2, GAL3ST1

Study: PMC5728719
